Gene list: regulation of metal ion transport (GO:0010959)
Species: Danio rerio
Database: FishEnrichr library GO Biological Process 2018
Set type: genes annotated to a Gene Ontology biological process

Genes (9):
drd4-rs drd4a nkain2 nkain1 gpr161b cldnb nkain4 drd3 nkain5
